# acetyl-CoA synthetase activity

Organism: Aspergillus nidulans FGSC A4
Source: Gene Ontology annotations
Aspect: molecular function
Evidence codes: IBA biological aspect of ancestor; IEA electronic annotation

Catalysis of the reaction: acetate + ATP + CoA = acetyl-CoA + AMP + diphosphate.

Genes annotated directly (1):
- facA: enables, IBA; IEA

Identifier: GO:0003987
Synonyms: acetate-CoA ligase activity; acetyl-coenzyme A synthetase activity
Parent terms: is a CoA-ligase activity
